# GO0085020 protein k6 linked ubiquitination

Organism: Homo sapiens
Source: miEAA, miRWalk GO mature

microRNAs (28):
hsa-miR-146a-5p, hsa-miR-149-5p, hsa-miR-151a-3p, hsa-miR-15a-5p, hsa-miR-16-5p, hsa-miR-17-5p, hsa-miR-181a-5p, hsa-miR-186-5p, hsa-miR-18a-5p, hsa-miR-18b-5p, hsa-miR-192-5p, hsa-miR-193b-3p, hsa-miR-19a-3p, hsa-miR-21-5p, hsa-miR-212-3p, hsa-miR-215-5p, hsa-miR-221-3p, hsa-miR-222-3p, hsa-miR-24-3p, hsa-miR-26b-5p, hsa-miR-296-3p, hsa-miR-324-5p, hsa-miR-335-5p, hsa-miR-34a-5p, hsa-miR-361-5p,
hsa-miR-484, hsa-miR-769-3p, hsa-miR-99b-3p
